Organism: Homo sapiens
Source: Harmonizome dataset TISSUES Text-mining Tissue Protein Expression Evidence Scores
Set type: tissue
Association: protein-tissue associations from automated text-mining of biomedical literature
Measurement: association by text-mining

Genes (84):
- ELN (elastin)
- ABHD4 (abhydrolase domain containing 4, N-acyl phospholipase B)
- MFAP2 (microfibril associated protein 2)
- NAPEPLD (N-acyl phosphatidylethanolamine phospholipase D)
- FAAH2 (fatty acid amide hydrolase 2)
- FAAH (fatty acid amide hydrolase)
- MFAP5 (microfibril associated protein 5)
- PLAAT1 (phospholipase A and acyltransferase 1)
- ADAMTSL4 (ADAMTS like 4)
- DAGLA (diacylglycerol lipase alpha)
- MGLL (monoglyceride lipase)
- COL6A1 (collagen type VI alpha 1 chain)
- FBN1 (fibrillin 1)
- ADAMTS10 (ADAM metallopeptidase with thrombospondin type 1 motif 10)
- PTPN22 (protein tyrosine phosphatase non-receptor type 22)
- SHOC2 (SHOC2 leucine rich repeat scaffold protein)
- NAPG (NSF attachment protein gamma)
- THOP1 (thimet oligopeptidase 1)
- DAGLB (diacylglycerol lipase beta)
- LTBP3 (latent transforming growth factor beta binding protein 3)
- GPR55 (G protein-coupled receptor 55)
- LTBP2 (latent transforming growth factor beta binding protein 2)
- LTBP1 (latent transforming growth factor beta binding protein 1)
- CNR2 (cannabinoid receptor 2)
- KIR2DL4 (killer cell immunoglobulin like receptor, two Ig domains and long cytoplasmic tail 4)
- DEFA4 (defensin alpha 4)
- PLAAT5 (phospholipase A and acyltransferase 5)
- CLEC3A (C-type lectin domain family 3 member A)
- CLEC2B (C-type lectin domain family 2 member B)
- CLEC10A (C-type lectin domain containing 10A)
- MRGPRD (MAS related GPR family member D)
- CNR1 (cannabinoid receptor 1)
- LRAT (lecithin retinol acyltransferase)
- FBN2 (fibrillin 2)
- ELANE (elastase, neutrophil expressed)
- NAAA (N-acylethanolamine acid amidase)
- GPR119 (G protein-coupled receptor 119)
- NCSTN (nicastrin)
- PPARA (peroxisome proliferator activated receptor alpha)
- LOX (lysyl oxidase)
- CDK11A (cyclin dependent kinase 11A)
- KERA (keratocan)
- FN1 (fibronectin 1)
- USH2A (usherin)
- INPP5D (inositol polyphosphate-5-phosphatase D)
- KLK8 (kallikrein related peptidase 8)
- TMTC1 (transmembrane O-mannosyltransferase targeting cadherins 1)
- SRCIN1 (SRC kinase signaling inhibitor 1)
- DDX21 (DExD-box helicase 21)
- DHX9 (DExH-box helicase 9)
- IDS (iduronate 2-sulfatase)
- CSTB (cystatin B)
- FOXO4 (forkhead box O4)
- CLEC2A (C-type lectin domain family 2 member A)
- HEXB (hexosaminidase subunit beta)
- FOS (Fos proto-oncogene, AP-1 transcription factor subunit)
- PTPRD (protein tyrosine phosphatase receptor type D)
- PTPN12 (protein tyrosine phosphatase non-receptor type 12)
- ALDH1A1 (aldehyde dehydrogenase 1 family member A1)
- MME (membrane metalloendopeptidase)
- RPS19 (ribosomal protein S19)
- APEH (acylaminoacyl-peptide hydrolase)
- MYBPC1 (myosin binding protein C1)
- PSENEN (presenilin enhancer, gamma-secretase subunit)
- PTPN11 (protein tyrosine phosphatase non-receptor type 11)
- PAPPA (pappalysin 1)
- NEFH (neurofilament heavy chain)
- HEXA (hexosaminidase subunit alpha)
- TRPV1 (transient receptor potential cation channel subfamily V member 1)
- INS (insulin)
- GYPC (glycophorin C (Gerbich blood group))
- LATS1 (large tumor suppressor kinase 1)
- ACP3 (acid phosphatase 3)
- TRPA1 (transient receptor potential cation channel subfamily A member 1)
- MC4R (melanocortin 4 receptor)
- TSKU (tsukushi, small leucine rich proteoglycan)
- IDH1 (isocitrate dehydrogenase (NADP(+)) 1)
- BGN (biglycan)
- CTSG (cathepsin G)
- FURIN (furin, paired basic amino acid cleaving enzyme)
- IDH2 (isocitrate dehydrogenase (NADP(+)) 2)
- CTSL (cathepsin L)
- COL1A2 (collagen type I alpha 2 chain)
- DCN (decorin)

Gene set: nape
The back of the neck. (BRENDA Tissue and Enzyme Source Ontology, BTO_0000957)
